Organism: Homo sapiens
Source: miEAA, miRWalk GO mature

microRNAs (28):
- hsa-miR-10a-5p
- hsa-miR-125b-5p
- hsa-miR-208a-3p
- hsa-miR-204-5p
- hsa-miR-26b-5p
- hsa-miR-193b-3p
- hsa-miR-331-3p
- hsa-miR-155-5p
- hsa-miR-324-3p
- hsa-miR-1-3p
- hsa-miR-320a-3p
- hsa-miR-128-3p
- hsa-miR-30c-5p
- hsa-miR-9-5p
- hsa-miR-92a-3p
- hsa-miR-15b-5p
- hsa-miR-92b-3p
- hsa-miR-18a-5p
- hsa-miR-31-5p
- hsa-miR-18a-3p
- hsa-miR-124-3p
- hsa-miR-16-5p
- hsa-miR-484
- hsa-miR-200b-3p
- hsa-miR-98-5p
- hsa-miR-222-3p
- hsa-miR-122-5p
- hsa-let-7a-5p

microRNA set: GO0060055 angiogenesis involved in wound healing
